dyslipidemia
Homo sapiens, Harmonizome dataset GeneRIF Biological Term Annotations

Set type: biological term
Association: gene-biological term associations from literature-supported statements describing functions of genes
Measurement: association by literature curation

Genes (74):
- ABCB11 (ATP binding cassette subfamily B member 11)
- ABCB4 (ATP binding cassette subfamily B member 4)
- ACE (angiotensin I converting enzyme)
- ADIPOQ (adiponectin, C1Q and collagen domain containing)
- AGTR1 (angiotensin II receptor type 1)
- AHSG (alpha 2-HS glycoprotein)
- ANGPTL3 (angiopoietin like 3)
- APOA1 (apolipoprotein A1)
- APOA5 (apolipoprotein A5)
- APOB (apolipoprotein B)
- APOC1 (apolipoprotein C1)
- APOC3 (apolipoprotein C3)
- APOE (apolipoprotein E)
- APOM (apolipoprotein M)
- BTN2A1 (butyrophilin subfamily 2 member A1)
- C3 (complement C3)
- CETP (cholesteryl ester transfer protein)
- CGA (glycoprotein hormones, alpha polypeptide)
- CPB2 (carboxypeptidase B2)
- CRP (C-reactive protein)
- CYP7A1 (cytochrome P450 family 7 subfamily A member 1)
- DGAT2 (diacylglycerol O-acyltransferase 2)
- ELN (elastin)
- ENHO (energy homeostasis associated)
- ENPP1 (ectonucleotide pyrophosphatase/phosphodiesterase 1)
- FAAH (fatty acid amide hydrolase)
- FABP2 (fatty acid binding protein 2)
- FABP4 (fatty acid binding protein 4)
- FGF23 (fibroblast growth factor 23)
- FOXC2 (forkhead box C2)
- FOXO1 (forkhead box O1)
- GCKR (glucokinase regulator)
- GGT1 (gamma-glutamyltransferase 1)
- HIF1A (hypoxia inducible factor 1 subunit alpha)
- ICAM1 (intercellular adhesion molecule 1)
- IL6 (interleukin 6)
- ITGB3 (integrin subunit beta 3)
- LEP (leptin)
- LPL (lipoprotein lipase)
- LTA (lymphotoxin alpha)
- MAPT (microtubule associated protein tau)
- MIR146A (microRNA 146a)
- MIR186 (microRNA 186)
- MIR208A (microRNA 208a)
- MIR499A (microRNA 499a)
- MTTP (microsomal triglyceride transfer protein)
- MUC16 (mucin 16, cell surface associated)
- NPY5R (neuropeptide Y receptor Y5)
- NR1H3 (nuclear receptor subfamily 1 group H member 3)
- PCSK9 (proprotein convertase subtilisin/kexin type 9)
- PLIN1 (perilipin 1)
- POMC (proopiomelanocortin)
- PON1 (paraoxonase 1)
- PPARA (peroxisome proliferator activated receptor alpha)
- PPARD (peroxisome proliferator activated receptor delta)
- PPARG (peroxisome proliferator activated receptor gamma)
- PTEN (phosphatase and tensin homolog)
- PTH (parathyroid hormone)
- PTPN1 (protein tyrosine phosphatase non-receptor type 1)
- RARRES2 (retinoic acid receptor responder 2)
- RBP4 (retinol binding protein 4)
- RETN (resistin)
- RORA (RAR related orphan receptor A)
- SCD (stearoyl-CoA desaturase)
- SELE (selectin E)
- SERPINE1 (serpin family E member 1)
- SERPINF1 (serpin family F member 1)
- SREBF1 (sterol regulatory element binding transcription factor 1)
- TCF7L2 (transcription factor 7 like 2)
- TNF (tumor necrosis factor)
- USF1 (upstream transcription factor 1)
- VCAM1 (vascular cell adhesion molecule 1)
- VEGFA (vascular endothelial growth factor A)
- VEGFC (vascular endothelial growth factor C)
